Gene list: signal release
Species: Homo sapiens
Database: Harmonizome dataset GO Biological Process Annotations 2023
Description: The process in which a signal is secreted or discharged into the extracellular medium from a cellular source. (Gene Ontology, GO_0023061)
Link: http://amigo.geneontology.org/amigo/term/GO_0023061
Set type: biological process
Association: gene-biological process associations from curated gene annotations
Measurement: association by literature curation

Genes (11):
- ABCA1 (ATP binding cassette subfamily A member 1)
- ABCC4 (ATP binding cassette subfamily C member 4 (PEL blood group))
- FFAR4 (free fatty acid receptor 4)
- KPNA4 (karyopherin subunit alpha 4)
- LEP (leptin)
- NOS2 (nitric oxide synthase 2)
- PCSK5 (proprotein convertase subtilisin/kexin type 5)
- PORCN (porcupine O-acyltransferase)
- SLC44A4 (solute carrier family 44 member 4)
- TGM2 (transglutaminase 2)
- WLS (Wnt ligand secretion mediator)
